Cor triatriatum
Homo sapiens, Enrichr library Rare Diseases AutoRIF ARCHS4 Predictions

Set type: genes associated with a disease
Resource: https://amp.pharm.mssm.edu/geneshot/

Genes (200):
AAMP, AARS1, ACLY, ADAM15, ADRM1, AHCY, AIF1L, AK4, ALDH18A1, ALDH4A1, ALDOA, AP1S1, AP2M1, AP3D1, APEH, ARF3, ARPC1A, ATAD3A, ATIC, ATP5F1B, BCAR1, BOK, BSG, CARM1, CBS,
CCDC86, CCT3, CCT4, CCT5, CCT6A, CCT7, CCT8, CDC20, CDC42BPB, CDK16, CERS2, CHERP, CLUH, COPG1, CSE1L, CTNNA1, CYC1, DAG1, DDB1, DDOST, DYNC2I2, ECHS1, EIF3B, EIF3C, EIF3I,
EIF4G1, EIF4H, EIF5A, EIF6, ENO1, EPHB4, FKBP4, GANAB, GAPDH, GARS1, GCN1, GIPC1, GOT2, GPS1, GTF3C1, HDLBP, HMGA1, HNRNPF, HSP90AB1, HSPA9, HSPD1, HYOU1, IARS2, ICMT, IMPDH2,
IPO4, ISOC2, JPT2, KLC2, KLHDC3, LARP1, LDHA, LDHB, LMNB2, LONP1, LRPPRC, LRRC59, LRRC8A, MAD2L2, MCM2, MCM3, MCM4, MDH2, MLF2, MRPL12, MRPL28, MRPL37, MTHFD1, MYBBP1A, MYBL2,
NACC1, NME2, NOC2L, NOMO1, NONO, NPM3, NUP205, PAICS, PARP1, PCYT2, PDIA4, PDIA6, PES1, PFKP, PGAM1, PGK1, PHB1, PHGDH, PKM, PLK1, POLD1, POLD2, POLR2E, PPIA, PPM1G,
PPP1R14B, PPP2R1A, PPP5C, PRDX1, PRDX4, PRDX6, PRMT1, PRMT5, PRPF19, PSAT1, PSMB5, PSMD2, PSMD3, PTBP1, PTGES2, PTGES3, PTPA, PUF60, PYCR1, RANGAP1, RCC1, RPL8, RPN1, RPN2, S100A16,
SAE1, SEC61A1, SGTA, SHMT2, SIGMAR1, SLC25A1, SLC25A10, SLC25A13, SLC25A3, SLC27A4, SLC29A1, SLC39A1, SLC39A7, SLC4A2, SMG5, SMPD4, SND1, SNRPB, SPR, SREBF2, SSRP1, STIP1, STOML2, SURF4, TEAD4,
THOP1, TK1, TMED2, TNFRSF12A, TPI1, TRAF7, TRAP1, TRIM28, TSR1, TTLL12, TUBA1B, TUBB, TUBB4B, TUBG1, TUFM, UBA1, UQCRC1, USP5, VARS1, VCP, VDAC1, VDAC2, WDR5, XRCC6, YIF1A
